Disease: retinal detachment
Species: Rattus norvegicus
Database: Alliance of Genome Resources disease annotations
Description: Separation of the inner layers of the retina (neural retina) from the pigment epithelium. Retinal detachment occurs more commonly in men than in women, in eyes with degenerative myopia, in aging and in aphakia. It may occur after an uncomplicated cataract extraction, but it is seen more often if vitreous humor has been lost during surgery. (Dorland, 27th ed; Newell, Ophthalmology: Principles and Concepts, 7th ed, p310-12).
Identifier: DOID:5327
Synonyms: Retinal Detachments; Retinal Pigment Epithelial Detachment
Parent terms: is a retinal disease
Evidence codes: IAGP association of genotype and phenotype; IDA direct assay; IEA electronic annotation; IEP expression pattern; IMP mutant phenotype

Associated genes (20):
- Aifm1 (apoptosis inducing factor, mitochondria associated 1): marker, IEP PMID:11290545
- Apoa4 (apolipoprotein A4): marker via orthology, IEA based on APOA4 (Hsa)
- Bnip3 (BCL2 interacting protein 3): marker, IEP PMID:26093278
- Casp8 (caspase 8): marker, IEP PMID:28633009
- Ccl12 (C-C motif chemokine ligand 12): marker via orthology, IEA based on CCL2 (Hsa)
- Ccl2 (C-C motif chemokine ligand 2): marker via orthology, IEA based on CCL2 (Hsa)
- Cfh (complement factor H): implicated via orthology, IEA based on CFH (Hsa)
- Col2a1 (collagen type II alpha 1 chain): implicated via orthology, IEA based on COL2A1 (Hsa)
- Cryba1 (crystallin, beta A1): implicated, IAGP PMID:26303524
- Edn1 (endothelin 1): marker via orthology, IEA based on EDN1 (Hsa)
- Epo (erythropoietin): implicated, IDA PMID:22020175 | marker, IEP PMID:17882708
- Epor (erythropoietin receptor): marker, IEP PMID:17882708
- Fas (Fas cell surface death receptor): marker, IEP PMID:15557468 | implicated, IMP PMID:17923548
- Fgfr1 (Fibroblast growth factor receptor 1): marker, IEP PMID:10670490
- Il6 (interleukin 6): marker via orthology, IEA based on IL6 (Hsa)
- Jak2 (Janus kinase 2): implicated, IDA PMID:22251399
- Map1lc3a (microtubule-associated protein 1 light chain 3 alpha): marker, IEP PMID:26093278
- Ntrk1 (neurotrophic receptor tyrosine kinase 1): marker, IEP PMID:18097183
- Prkcq (protein kinase C, theta): implicated via orthology, IEA based on Prkcq (Mmu)
- Tnf (tumor necrosis factor): implicated, IDA PMID:21402953
